Transcription factor: MIER3 (MIER family member 3) (part 3 of 3)
Species: Homo sapiens
Database: TFLink, small- and large-scale evidence

Targets, continued:
NRDC, EEF2K, NBPF19, TATDN2, NOM1, NGFR, TRIM52, FANCB, NLGN2, DISC1, BCCIP, ZBTB9, ALDH6A1, POLR1C, PLS1, TCEA2, ARHGEF18, LMTK3, ASTN2, ROCK2, ZCCHC7, CHPT1, IFT70B, ACAD9, MIER1,
GET4, PPP1R15B, ZNF517, YY1, CLEC16A, REG4, SART1, TMT1A, STIM2, TBC1D2B, KIAA0232, H2BC5, AP1G2, ANP32E, PMPCA, SLC25A53, CYB561D1, NUP93, ELL3, MET, SHTN1, MAZ, IL34, RASSF7, ANKS4B,
EIPR1, DENND4C, LITAFD, CHST12, POLE4, ATP5F1A, SETDB1, PATL1, TRAPPC2, TICRR, PLCB4, AGL, FKBP1A, FGGY, SLC8A2, CHD8, VSIG10L, RPS4Y1, TMEM86A, C15orf40, LOX, CPD, IGLV6-57, L3MBTL3, ATG9A,
SH2B1, ACAA1, TOR1B, TNS1, SPATA12, SESN2, MAGOH, NUP155, AGFG2, DHX8, CDC37L1, SEC24C, FZR1, TGM5, RPP14, FAAP20, ADCY10, CAST, MRFAP1L1, CISD2, SLC36A1, EIF2B1, CXXC5, MTMR9, PLCG2,
SSU72, PEPD, SETD5, CDC25C, RPS15, ANKRD9, TMEM121, FAM234B, DENND2C, TCOF1, PITPNA, AP1M2, LEAP2, ZNF142, PARD6A, LIM2, GBX1, TMCC3, PARP10, ISCA2, NFKBIA, NEDD9, EML3, MATCAP2, VPS52,
WWOX, VEZF1, SCG2, STRADB, NEO1, KANSL3, HSDL1, FGD6, ACAP3, SCO2, DHCR24, SEMA4B, PI4KB, SSB, OGT, TTK, DGKQ, NDUFAF4, PTRH2, PPM1K, ZMYM4, DDX6, PEX11B, NUMB, GABARAPL1,
DDX24, CIAO3, FOXRED2, LRCH3, SPPL3, CXCL12, RAB10, SZRD1, PDSS1, TLK1, DNAH11, PSKH1, LLGL1, ERO1B, SERPINA11, ERN2, RFX3, FANCM, CRHR1, ZNF19, TACC2, SLC22A16, SDHB, CPEB4, TESK1,
HAGH, GSKIP, ATP1B1, SLC7A7, CARNMT1, ACAT1, THAP7, AANAT, NRF1, MREG, JRK, ZNF808, DCBLD2, MGAT4A, LRBA, ZNF621, USP12, SIN3A, SECISBP2, ZNF205, SLC35A2, KRABD5, ZNF260, VRK1, OSCAR,
DHRS12, DNAAF9, TM7SF3, BTN3A2, MED17, RIOX2, NHERF1, BRPF1, MRPS14, SUPT7L, ARHGAP40, SLC67A2, RPS11, RIDA, AURKAIP1, RPL27, KRAS, RNF38, LHX9, MAST4, TXNDC16, DENND4B, YIF1A, CCAR1, ACTR8,
ZNF143, ATAD3B, PPCDC, HHATL, DMAP1, INHA, GCSH, SUCO, RNF168, ZDHHC4, MTAP, ATP6V1E2, HIP1, LPAR6, PVR, NUDCD1, PDK2, PDXDC1, MTHFSD, PHYH, SUMF2, MRPL57, KIF21A, DPH2, ANKRD10,
PRR18, METTL26, YAF2, UGGT2, EMX1, NEK8, PCDHGB1, PPP1R2, SERPINA1, KAZALD1, FUOM, SHANK2, GUK1, FAM220A, CRBN, LAMC1, GPAA1, PRKN, NDUFS3, MALT1, PANK3, PSMB4, KIF15, MAST1, SKIC8,
DALRD3, MRPL24, RERGL, RAB13, ATP7A, NUDT16L1, DUS4L, BCL2L13, VIRMA, CFAP43, DAGLA, DIAPH1, ZSWIM4, COA1, REV1, SPATA20, LRRC40, PNPLA3, CITED2, CDC50A, HSD17B7, NXN, GREB1, RPL37, MARCKS,
ELL2, MAP3K2, ZFYVE26, WDR55, POU2AF1, MTHFD2L, PEMT, F13B, TMEM25, ZNHIT2, STAT3, RPS16, PISD, GPI, RFWD3, HNRNPA1, AARS1, MAEA, MMP15, SLC9A8, TXNRD1, RPL38, IFI27L1, BPNT1, POLR3B,
TMEM161A, ANGPTL8, B3GNT3, CORO7-PAM16, ZNF3, ZNF777, TP53I13, RAD54L, BECN1, SCCPDH, APC2, DET1, ARL4A, C19orf38, DDX46, RNFT2, TCAF1, TUBB4B, DEPDC7, MAPKAPK3, CBLN3, CALM2, PBK, GHRL, HES1,
PSMD6, SFXN2, CGRRF1, PXT1, STOML2, TRPT1, APMAP, NR1H3, SLC22A9, ORAI1, PECR, UBA1, WARS2, NR3C2, EOLA2, HOXC10, NODAL, ILK, CCDC127, ZNF268, CRY1, PLEKHA7, SNAPIN, SEC16A, TMEM14A,
SLCO2A1, CLNS1A, KDF1, DNTTIP2, TPP2, RASL11A, PRKAA1, BPNT2, MYO9B, ASNS, PPP4R3B, PPP1R8, CLASRP, ARMC7, SLC27A5, SHFL, ISL2, FIS1, UTS2B, LRIF1, DNAJC19, SLC2A11, YPEL2, XYLB, ITGA7,
RAB5C, ZFTRAF1, RAP2B, TMBIM1, CENPT, UBA2, SERPINC1, ARL16, EIF4ENIF1, AP4M1, TMED1, PXMP2, LMNTD2, CUL3, PON3, RORC, ZFYVE28, LIN7B, RHOT1, MEX3A, ACSL5, SLC5A6, REXO4, ZMAT2, CHMP3,
RERG, MRE11, RSPH14, SLC33A1, CWC27, MYL11, PSMG2, WDR90, POLB, C2orf42, SMAD7, CC2D1B, GTF2F2, SLC22A25, SNRNP27, TJP2, PTK6, INTS13, ABHD14A-ACY1, XPOT, THBS3, TOM1L2, SOD2, NOL7, TMEM70,
PICALM, ELP2, ZNF91, ATP5F1E, PACC1, BAIAP2, PARP3, TTC23, DUS2, TTLL4, PMEL, GSPT1, RAB27A, CRIPAK, DFFA, FGD4, BTN3A3, HSPA1B, PRDX4, MTR, TMEM106A, PAFAH1B1, TDP1, SLC1A4, RPL15,
ERN1, SHMT1, FBXO25, CENPW, EPCAM, MORF4L1, IFRD1, PARD3, MIER2, TMEM120A, ZFP37, ASH2L, KCTD6, RMND1, ACD, TMSB10, MBD2, STMN1, CSF3R, TTC21A, STARD6, HS2ST1, KIAA1586, RTN3, TIMM23,
MVB12B, SPATA6, MLF2, SCD, DNAAF10, BTG3, ODAD3, SPATS2L, ZCCHC4, KDM4D, GUCY1A2, CFAP20, CCDC66, LYNX1, NKAIN4, RTN4, DPP3, CGNL1, ABCA7, RAF1, PPP2R5E, NOL4L, FXN, INSR, GINS1,
TRAK2, ZMAT1, CFB, ZNF747, ARMC6, SEMA3F, HNRNPC, DLST, PAN3, MZT2A, PRPF3, HNRNPDL, TNRC6A, RNF167, MAP2K1, PLXNB1, ZMIZ1, ATXN1, WDR31, NOB1, DDB2, LRRFIP2, USF3, ATP6V1G2-DDX39B, DPM2,
KNL1, ZC3H15, PRKCZ, MAN1A2, LEO1, PDP2, RABEP2, DHX9, JAK3, RPN2, LRRC37B, PRRC2B, CBL, DNAJC4, GUF1, STXBP6, PPM1F, SAAL1, VPS13C, TTLL13, TTF1, VTI1A, NDRG2, CCDC51, RNASEK,
AP3S1, DCLRE1B, STRIP1, ZNF724, GOLGA8A, UBQLN4, ACAD8, ZNF852, ZSCAN12, PLD3, TXNDC17, DOT1L, BST2, PDK1, SF3A1, PTP4A2, PNPLA8, DLX4, NAT8, PRMT5, TMEM132A, SEC14L5, CD36, BCORL1, DYM,
POLDIP2, ABHD12, ZNF223, SPATA2L, VPS4A, DPY30, SLC39A9, BLOC1S1, ALG1L1P, FPGS, CNIH3, SNX30, PPARGC1A, ZDHHC14, CAPRIN2, INTS8, MYADM, ARFGEF3, PSENEN, IRAK4, ATM, AP2M1, ERLN, FLNA, USP53,
FCSK, DMAC2L, SLC24A1, EOLA1, LAMP1, PLEKHA2, HDGF, COASY, POC1A, ALG3, BAG6, SLC16A5, HAUS2, ARHGEF16, PRKRA, PPP1R9B, GCHFR, EIF2AK1, ATP6V1G1, ATG12, FAM149B1, DGKA, ZNF609, ACSS2, DIAPH3,
SIRT3, KLHL7, CCDC146, NRP1, VSNL1, ADH5, RPP21, LTBP4, ANKRD31, TRAF7, XKR9, ZNF529, MPC1, CLINT1, ZNHIT1, SND1, TLCD1, AAAS, SYNE1, FH, BLTP2, GOLGA2, UBE3C, TMEM9, SOCS7,
USP2, TRIM46, XRCC5, ZSCAN2, PXDC1, ZSWIM6, CCDC170, HDAC1, ATP13A2, MIA2, OSCP1, VPS28, PHLDB2, PCDHGB4, ZNF8, YWHAH, ADCK5, ARHGAP25, TMX3, NSMCE4A, APOC4, GRIFIN, TECPR2, CCDC69, ADSS2,
TENM3, PRKRIP1, TMPRSS6, IRF2BP2, ALG10B, ARFGEF2, NIP7, PBX2, POLR3H, TMOD3, ACOT1, GABARAPL2, PDLIM5, FNBP4, WDR45B, MATK, PAK2, NDUFS6, ATP5MG, ZNF557, UPK3BL1, TCP11L1, F12, ERGIC1, OAZ1,
MUL1, CSNK1A1, NPR1, PPIB, COL9A2, HMBS, LETM1, TP53INP2, CDT1, ZC3H10, LTAP1, ADAM17, DDX18, HOMER1, VMA21, TDRD3, CLPB, ID2, FIBP, CTNNB1, PGBD4, LHFPL5, FABP3, HIF1AN, HUS1,
PRUNE2, GNAZ, OTX1, SUDS3, CCNH, SRSF6, TBC1D17, WASHC2C, ANKHD1, MAF1, ACY3, TZMP1, ADRA2A, ZNF385A, ZNF281, ACE2, TRMT112, OTUD7B, TTC5, ZNF300, SLC35E3, DCUN1D4, ZNF605, SMG5, ZNF776,
CSNK1G2, FEN1, A1BG, TRIM41, SLC25A22, SPART, ANKRD20A4P, IARS2, ABCA5, UBR2, CEBPD, TTI1, CCDC150, CCDC22, OSGEPL1, GEMIN2, BNIP2, ESCO1, WWTR1, NDE1, RAPGEF5, NUDT7, TSC1, TXNDC9, TMBIM6,
NDUFAF3, ENO1, STK17B, SAMHD1, EPS8L2, CHIT1, GNA12, HAUS6, HILPDA, CEMIP2, TOX4, MAN2A2, PSMB1, PLCH1, ERCC8, TTC38, IRF3, TMED8, HSBP1, SORL1, CDK9, ATXN2, PLSCR3, GDI2, SNAP47,
LTN1, AP3B1, NDUFAF6, PRC1, CAMLG, ZSWIM7, SPG21, C8orf44, MARCKSL1, CCNY, RPL31, ITSN2, C11orf52, MYL5, EEF1A2, CCDC71, IFI30, SRRD, TOP2B, FKBP7, AURKB, MRPS18C, SCUBE1, RAD23A, ATAD3A,
MTTP, RPS26, RHOU, NAA38, STN1, MAN1C1, GPALPP1, MYD88, PALM, SYP, TTC39C, EIF4A1, ZNF518A, ZNRF1, PPAT, ZNF442, TRIM67, ACTB, COLEC11, SLC71A3P, SNX5, TIMM21, CUTA, ZC3H11A, ARMH4,
AGO1, BKGD, BICD2, ACSL6, IMMT, ARF3, SULT6B1, SYCE3, FAF1, DDX27, AIP, SMARCC2, SREK1, DERPC, OXSR1, CNOT9, MRPL3, MZF1, HSF2BP, CD276, ACP6, SNIP1, BHLHE40, VNN3P, ZFHX2,
KIFC1, ZNF226, ABI2, PSAT1, PSMF1, CCAR2, HNRNPAB, C1QL1, NBAS, AKAP8L, H1-10, SORD, CCDC25, AFG2B, PRRT1, TERF2, YPEL5, TFB2M, CNOT2, GOLGA7B, ARHGAP27, GPR6, PLEKHM3, SENP2, RHOF,
ZNF615, FKBPL, DHX32, APOL3, ADCY9, KHNYN, APOL2, RBM39, PIGW, LSM12, CHDH, SARS2, KIF18A, RND3, TULP3, PURA, RFC4, DHTKD1, ADAM11, NGRN, TMEM94, ACER3, MORN1, NFKBIL1, SLC30A6,
SAXO6, NCBP2AS2, TRAF1, PPP1R35, DSTN, TBC1D31, NTAN1, PIWIL4, ZNF709, GTF2B, VPS13D, SCYL3, CDC42EP3, UBAP2L, DYNLL1, OTOP2, TYK2, VTN, GCC2, OS9, LRRC56, SNRNP48, RNF138, ADGRB3, THEM4,
THOC1, ASF1A, SPPL2B, NKIRAS2, SSBP1, CASP10, NUTM1, B4GALNT1, RARS1, KCNJ11, CCNT1, PNMT, ARRDC2, MAPK11, DNAJB6, SFT2D3, KIDINS220, AMBRA1, B3GALNT2, FBXO46, GRM1, DENND5A, SEC22B, HDAC4, RPL34,
NEMF, ZNF17, GCNT3, RAB15, EPRS1, MVD, GLCCI1, CCNF, TM9SF3, FOXA2, NECTIN3, SPATA17, ADGRG3, GRK3, ATP5ME, BCAP29, BLOC1S4, KBTBD8, COX11, NSMCE3, HLF, RAB37, THAP1, SH2D4A, MOSPD3,
WTIP, ADO, TOMM22, TMEM63B, PMM2, COPA, CEP170B, LEMD2, TAMM41, UNC13A, C5orf63, DOK4, COPS8, CC2D1A, UBE2N, MOSPD2, SENP3, MRPL48, PFN2, SCAF4, FBXO42, CBX3, GLTPD2, NRM, SMPD3,
IPPK, HAUS5, CCDC63, YIPF2, ZNF343, CUL4B, ERGIC2, RBP4, PCYOX1, ZG16B, SCFD2, MYBPC1, FANCD2, ZC3H8, GPR61, CDK12, CYB5D2, PPM1A, CCDC125, QRICH1, NSG2, FNIP2, NOL6, CPQ, EPB41L5,
ANKRD37, ABCG5, BEND6, MYCBP2, SHQ1, ZNF274, MXD3, BYSL, ARMC2, PLA2G4B, ST7, BAP1, MPDU1, VDAC3, PSMD9, ENKD1, CXXC1, ZNF783, CCDC116, RTN4RL1, NBPF11, TFDP1, EIF2B3, PAH, PYY,
SEPHS2, ROMO1, STOX1, KIFC3, CD72, ABCA2, SNAI3, FMNL3, RBM34, LRRC8E, SEC24D, INTS7, ARHGEF17, FAM117B, BAP18, CCT2, SH2D6, VIL1, TRIM37, MOGS, ZNF431, RAP1B, PRUNE1, LGMN, KPNA4,
BCKDK, TTLL12, SLC51A, PIK3C3, NAE1, UTP18, TPRN, WIPI2, TOGARAM1, SEC63, SGSM2, RCHY1, CMAS, KIF20B, TMEM177, IL17RE, SFPQ, CNIH1, GRK4, MNS1, GZF1, CMTM3, BRD2, SAMM50, PANK2,
CENPQ, MOB1B, CNBP, PLPP6, PTEN, TM4SF5, ABCD1, WFDC3, CCDC59, ARPC3, ZNF746, SLC38A2, POP7, ZNF782, SPOPL, CDK5, TCIRG1, DGKE, RRP36, FAM120AOS, IER3IP1, STIM1, SAC3D1, TDRP, CPED1,
CARD19, PPP1R21, FANCG, FAM216A, ERMARD, PDPK1, MAGI3, RAD18, ERBB3, IFT22, EGR1, MARK4, TMC7, MAMDC2, AKIRIN1, SLC25A4, CYB5B, STX2, TAF1A, PHF13, AK1, PRKCSH, MED21, TMEM217, XRCC6,
CCDC34, TAOK2, CWC15, CLN6, SCAND1, ZNF571, ORMDL2, UBE2F, AKR1C1, PDF, ANKRD20A3P, SH3GL1, TPGS2, DGUOK, GSX1, TSN, INAVA, KCTD20, NCK1, CDIPT, RHOA, RESP18, ZNF562, PHF8, SPRY1,
MUC13, TGDS, ZNRD2, ZC3H6, ZNF460, RALBP1, MRPL50, ANO6, NME9, NIF3L1, TIGD1, IMP4, MINDY1, RIN3, PPIA, SULT2A1, ATP6V0D1, ZHX1-C8orf76, SNRPA1, ZNF689, IL11RA, SCRN3, MBD6, ZNF638, PRPF4,
TACC3, ZFAND2B, MRPL49, OCIAD1, GSTCD, TMEM43, ANP32B, GEMIN6, PANK1, TADA1, CFLAR, ARHGAP26, TRAPPC3, YTHDC1, HP, PKIB, SORBS2, MAFK, NIPSNAP2, F2RL1, NEU3, CLDN7, STEAP2, PCDH9, ABCD3,
PLCXD1, FLVCR1, F3, TNNT1, MRPL46, HGH1, C1orf74, CRAMP1, SPATS2, ZNF234, RAB29, XRCC1, PITPNC1, MEP1A, DNASE1, CRYZL1, SLC15A4, HOXD1, SCAMP3, CCDC14, HSD11B1L, CHID1, RPGRIP1L, LETMD1, VPS13B,
VGLL4, NSUN6, B4GALT7, PARP2, CEP192, CERK, HSPA4L, TMEM14B, KCTD15, LRP4, TRAPPC1, MLXIPL, CINP, RNF149, PHYHIPL, SPIRE2, MYL6B, SULT1C2, LPCAT3, DDIAS, STAR, PLPPR1, ZNF213, STX10, GLB1,
SERP1, ABLIM1, NAA25, DDX1, ARSG, CKLF-CMTM1, MCUR1, L3MBTL2, SCAF11, EXOSC8, ALKBH1, FLVCR2, BORCS5, ZNF791, PRPSAP1, ZKSCAN1, VAV3, MTREX, ANAPC11, HHEX, YBX3, JUP, ZNF134, ANKRD13A, TPMT,
MDC1, USP16, PRKD3, ETV4, BLM, RBM17, GTPBP3, CHMP1B, MPHOSPH8, NUP133, RPS3A, SDCBP, DONSON, SPRED2, CD164, ATP6V1E1, CLTA, H1-4, SPIDR, SORBS3, RPL29, SECTM1, ATP5MK, XPO6, ARMC1,
NBPF1, CALR3, ANKRD17, ARL15, SGO2, ZNF784, VPS26C, FGA, OBSCN-AS1, RPL17-C18orf32, ANKS1A, NOMO2, GNAQ, DAB2IP, HOXA4, SAMD8, GPD1, FBXO15, STAG1, TMEM268, DOCK8, SIRT1, CSTPP1, TBCD, EWSR1,
UBA6, GDF5, FAM86C1P, KLHL12, MR1, LRATD2, CHI3L2, C14orf93, DCP1B, LSM1, DHX38, RTBDN, ECE1, ACTR3C, TEAD2, ATXN10, KLC2, CRLS1, MBTPS2, GLCE, ACTR2, CPEB3, SF3A3, NCOR2, PIK3CB,
EDF1, ANKDD1B, BATF2, SOCS6, SLC44A1, RHOJ, RNF43, ST3GAL1, ANAPC13, MRPS24, NUP37, UTP25, TMEM216, WDR53, DDHD1, WDR11, RSRC2, USP35, PTPN14, MTMR12, UCHL3, SEMA6A, TMEM127, MAP3K3, CAMK2B,
ZNG1F, SHC2, ENTPD2, PARS2, CCDC154, RALGPS1, CDC16, SP140L, PI4KA, EIF3A, ATOSA, SYN3, IQCB1, ZNF248, TEP1, PNP, C2orf92, APEX1, KCMF1, C11orf98, CHTF8, CDIP1, ARB2A, SRSF9, UBL5,
UCK1, FAM156A, SPHK1, SPRYD4, MTM1, SLC71A1, PUS10, CAMTA2, ZNF580, TRIM25, ANXA9, PRND, POLR2I, SYNJ1, ARPC2, LRRC46, INPP4A, SPCS1, WNT11, CST3, SIAH2, SIPA1L1, RNF139, LIG3, SLC45A4,
TP53BP1, MORF4L2, HIF1A, PPFIA3, ELOVL5, LMO7, RASAL2, ABTB2, SGCE, TXNDC15, STX16, PCNA, ERMP1, RPF2, SLC35F2, ALMS1, NUDCD2, TACC1, CLPTM1, ETFBKMT, ASB1, ATOX1, NDUFAF2, NDUFA12, CEP57,
TOE1, RPL9, STEAP1B, CCNG2, ATG16L2, TEDC1, THAP11, MAGED1, MEIG1, FDXACB1, MEIS2, RADIL, RFC1, PPP1R10, TRIP13, NR1H2, TRAPPC10, CORO1C, MARCHF5, MTSS1, DUT, RAB40C, LMLN, BAZ1A, C17orf67,
SLC71A2, CAMK2G, CNIH2, CCP110, TMEM248, API5, GOLGA4, ZNF668, MVB12A, KIF22, IQGAP2, ANXA4, NPPB, TBC1D10A, TUFM, BCL6, XRRA1, AMACR, NFATC3, ANAPC7, CACFD1, EEF1E1, ZBED6, RWDD4, DNAI4,
A2M, MAT2A, ZNF219, SLC7A5, SLC39A1, TP53, LMNA, HNRNPH1, UQCC2, RNF220, BRME1, DCHS2, QTRT1, RFNG, ZNF569, MMADHC, PRCP, DNAAF1, SPSB2, SRRM1, PKMYT1, EARS2, RRN3, TMCO1, CYTH2,
ESRP2, COQ9, ZNF805, SLC22A4, SLC16A6, WRAP53, PIN1, SUPT4H1, ITPR2, MRM2, COMMD2, VTA1, GDAP1, RFC3, FDX1, TFF1, TDG, PIGB, ENPP3, NUDT16, SIX5, HAAO, VPS37D, PLAT, ZNF548,
RUBCN, MRS2, FZD6, TLK2, H2AC11, HIC2, SARAF, CCDC144A, APOA1, VPS29, TMEM258, TGIF2, LCK, STAB1, YJU2B, TUBA1C, FZD1, TMEM91, SLC13A3, SLC19A1, NAP1L4, TCAF2C, MARK3, ZNFX1, NUDT19,
ERI2, ZNF32, ACTG1, SLC37A3, HTT, CHKB, PPP4R2, NT5M, DNAH14, ZNF468, PARK7, GSTK1, CRNKL1, DMPK, COPB2, ZNF540, MSTO1, TM9SF1, PROZ, MAPKAP1, KATNBL1, PKD2, ITGB1BP1, ESS2, GPBP1L1,
HOMER2, HSPB1, GAS2, COX7A2L, ZNF280D, SLC22A11, CTR9, KRABD4, HKDC1, FKBP9, CNTNAP2, CBLB, PLEKHA4, EEF1D, LIMK2, TIMM10B, TASOR2, ITGA9, MPP1, KIFC2, OSGIN1, CHKB-CPT1B, NUP43, BCAS3, ARHGEF1,
HPS4, DAPK3, DHX58, CNOT8, SUMO2, NXT1, FITM2, TMEM129, D2HGDH, ENGASE, AMOTL2, HNRNPD, MTX3, TUFT1, FAM107B, MAP3K1, CORO2A, FAM20C, FAM237A, FSD1, SLC7A6, CLN5, FCGRT, PTGES2, PRIM2,
RPL8, TOPBP1, USP36, SLC27A1, PNPLA6, NOP14, CIAPIN1, PBX1, SEC14L1, LRCH4, C1GALT1, KAT2B, VCP, TMEM39A, GCDH, ZNF836, GPR176, ROBO1, MAP3K14, CCDC9, CFL2, NCAPH2, ATP5F1D, NOP56, MEST,
ASL, HAL, TTI2, NXT2, STEEP1, PPP1R3F, GAMT, VPS11, PLEC, KIF3B, CXXC4, RTF2, GMCL1, ZAR1L, OTUB2, ARNT, DCTN6, MED12L, COPS3, TFG, TMEM234, CCNA2, PRDX1, MTRES1, JMJD4,
SERINC5, PFKFB2, MARCHF4, HNRNPU, RPS6, SEC62, INPP5F, ELMOD3, EFHB, ZMYND8, HOXA13, ARFIP1, SIRT6, CNTNAP1, CLPX, ATF3, F7, FOXM1, GSTA4, YIF1B, SCYL1, COG1, GIPC2, IST1, SERF2,
PPP1R9A, L2HGDH, ZNF227, ERGIC3, TCP1, SNX4, LIN52, PPP3CA, ZNF280C, GPR17, ZDHHC6, TRIM11, XPR1, MGRN1, ZCWPW2, SDC4, MRPL35, TIMMDC1, NES, OTUD3, SOS2, C2orf76, TXNL4B, POLH, CCL15-CCL14,
BRI3BP, CSKMT, BRD9, NELFCD, NOP58, SPTBN1, TAOK1, NDOR1, DNAAF2, CXCL17, ETV6, PCNP, BOLA1, ZNF146, GPC6, SORBS1, GSN, SIX4, AKAP19, CNNM3, TRAFD1, LSR, HPN, DNAJB14, PHC2,
TMEM120B, ZNF764, C1D, SPAG1, PARP12, PSMA7, TMEM74B, RBM42, TMEM170B, MAP3K12, ZKSCAN7, CRTAP, CIB4, AHCYL1, RPIA, RBBP9, PPP5C, NFS1, DDR1, AMT, SH3D19, BET1, SLC38A7, TEX261, EEF1G,
MARF1, NDUFAF1, KLHL17, MRPL34, LYRM1, GALNT4, TPP1, GNPDA2, TEF, RGS20, OBSL1, NBPF9, ACVR1, MDM4, RNF126, TTBK1, KDM3B, TRAPPC12, HIGD2A, PLEKHO2, SACK1H, ESYT2, POMZP3, SPCS3, LIN37,
GSS, UBR7, ZNF20, DHRS7B, PAQR9, ABHD5, ATP13A1, PRTG, ZNF331, SPRING, SIKE1, RASSF5, CDC27, TMEM245, NUBP2, MTERF2, PRKAG1, NQO2, METTL21A, CD22, CEP120, ZNF878, IFT38, LIN28B, MRPS15,
NCAPH, ANTKMT, TJP1, JRKL, HLA-C, HRH3, SNX24, MTCP1, SLC16A3, PASK, NUDT5, C8orf33, KCNQ2, DLGAP4, KLHL32, CDK4, SLC6A13, CDK18, NRSN2, HNRNPA2B1, UBE3A, LRPPRC, PTPRH, CA5A, WFS1,
ELF2, NEUROD4, UBE2W, C5orf34, COLGALT1, VAV2, MYDGF, NCOA4, LGALS1, ECH1, ATP7B, CISD3, RPS14, OLFM2, AFF4, ATN1, PKLR, SURF1, MBLAC1, ZC3H7B, ATP5PF, GTF2H1, WDR36, VPS35L, SEC24B,
BABAM1, EI24, TTC39B, THAP9, DNAJC27, LSAMP, PPP1R18, PCSK9, ZFYVE1, SLC38A12, CBX7, PIP4P1, TSPAN14, CCNB1, DPH7, TMEM223, NPAT, LYPLAL1, NDUFA9, S100A13, PPP2R1B, HRAS, CADM1, PDE12, ZNF593,
NCAPG2, EME2, ANO7, YDJC, EVPL, MAT1A, SLC22A10, PES1, NT5DC3, ZSCAN5A, ATF1, RPL23, ZFYVE9, CELF1, MRNIP, NMD3, NFYA, AGA, CYB561A3, CIRSR, SLC35B2, RREB1, TNFRSF10D, SCARB1, BRSK1,
STK3, MBD3L1, ASPM, POGLUT1, RSL1D1, ZNF526, ZNF45, TRUB1, HMGA1, NUFIP1, RACK1, ELP4, FUZ, ZNG1C, CRYGC, CEP63, AMD1, PAAT, TNRC6C, CCT8, CLSPN, CUEDC2, CTDSPL2, TUBA4A, LRRC37A3,
FXYD2, CTDP1, CIAO1, TENT5A, BRF1, GLDC, ATMIN, NFE2L2, LONRF3, RPL11, HEATR1, RHOB, RABGGTA, CUEDC1, DTYMK, RIC8B, RIMOC1, VEGFD, ZSCAN23, PTPMT1, ZNF320, ZKSCAN2, TGOLN2, BRMS1, CKAP5,
RSRP1, BMP4, ESD, LAMB2, UBOX5, PPP1R3D, PODXL2, PRLR, CLEC12B, MAP3K4, MAP3K8, SLC26A1, ZMYND11, MYO15B, FKBP4, ADAP1, NDUFA7, POLD4, MARVELD3, FAM219B, WBP4, ILKAP, ZNF283, MAGOHB, CHLSN,
GMPPA, SLK, SLC9A1, RUNDC3B, GRIA2, PUS1, DGAT1, LUC7L, URI1, AP1S1, THRB, DPM1, ATP9B, MX2, PIK3CA, PDE4C, MPV17, KCTD21, ZBTB7A, DIS3L2, PDAP1, RCOR2, SRARP, ALDH1A2, LIPT1,
GSTO1, RFC2, UBE2J2, HMGCR, MRPL4, SRP9, AKTIP, FNIP1, BCKDHA, SMIM5, C2orf78, STPG3, UBL3, SCN4B, DHX33, ECHDC2, KATNA1, TPM3, TRIB2, CFL1, RNPEP, TFIP11, SIK3, KCNC3, DCAF16,
EXTL2, RSBN1, ADHFE1, PAQR4, TXLNG, SEPTIN10, DUSP16, ABHD11, DEPP1, UCHL5, VPS37C, ASB3, GUSB, MRPS35, MORC3, C17orf75, MRM3, TARS2, KLHL21, SMAD6, FAN1, ZNF837, LRRIQ1, IL13RA1, ZKSCAN8,
ELAVL1, IL6R, UBAC1, GANC, SBDS, SH2B3, BSN, SDHC, UBQLN1, MCM7, PDS5B, ELOVL2, ZC3HC1, TEX22, RASGRP3, CELSR2, RPL6, CHD4, MXI1, MCM10, PLG, IRX3, KCNMB3, LYSMD4, CCNE2,
NBEAL2, GAL3ST1, DFFB, UBE2F-SCLY, KDM7A, PRMT2, TCF25, TFR2, MCRIP2, OPRM1, FAABTP, PTCH1, FCHSD2, ZNF23, METTL16, ZNF503, DEMA1, ENO3, RFX2, MRPS18A, RPH3AL, IPMK, NFYB, NEK5, NSD3,
RBM8A, LIMS1, ACBD4, CLK3, HAX1, STT3B, BLOC1S6, APBA1, CEP95, ZNF501, SLFN12, SLC66A3, ZGPAT, OARD1, ADAR, HPS5, SIAE, CUL2, SAMD11, PSMG1, NMNAT1, ELP3, RBM45, WNT9B, CDC42EP1,
ABCC10, DIP2C, NLRX1, PRPF18, NPC1, NAGS, OAS3, ZNG1A, STK4, SLC35B4, CDC26, MCM3, PPM1N, PLK2, SAYSD1, UNC119, ANGPTL1, SCAMP4, EMID1, IL17RC, ZNG1E, AACS, PEX1, SF3B5, ZNF827,
SMIM15, C12orf76, ZC3H12A, TLCD2, EIF3B, POLR2L, MSMO1, OMG, MACROD1, DCAKD, GADD45GIP1, SPRYD7, EIF3I, PGAM1, KRTAP3-1, ATRAID, OSBP2, METTL8, ARLN, SCAF1, FKBP2, HMOX1, TMEM263, STK16, MSMP,
IL6ST, BLTP3A, DENND3, OPTN, SERPINA7, IFFO2, AGT, SRRM5, POLR2A, GLRX5, ZNF408, PPA2, ANGEL1, ABCC4, PDCD2L, CUL4A, ANKAR, ASB6, ZER1, CCDC97, ACYP1, SPMIP6, ECI2, BCS1L, KANSL1L,
IFT74, ZNF319, ZNF441, SDCCAG8, ZNF800, TEFM, ADRA1A, ZBTB24, C3, GTF3C1, GNPTG, SRP54, GBF1, PHB1, SLC39A6, NFX1, TMPRSS9, GID4, PDLIM7, ZC3HAV1L, ACTN2, PPA1, RMDN2, PRKCA, FBXO24,
ABHD14A, ENTPD7, ZNF385C, SRGAP1, GMEB1, DTD1, NCDN, LACTBL1, MCU, TSLIG3C, ZNF582, YKT6, HSD11B2, GNG10, ZC3H18, ICE1, ARID4A, PARL, TFEB, TOB2, SNX17, IKZF4, GNPAT, CSPP1, CLDN6,
GRAMD1C, RNF213, TMEM250, SIPA1, CDV3, SLC38A10, SOD1, DNAJB4, SLC35D1, POLA1, CTSH, SYT8, ZNF627, ADGRF3, EIF4EBP3, EIF2D, POLR2J, HNMT, NR4A3, PXN, FOXRED1, ETFDH, MAGI1, PHF11, ACAA2,
KLHL27, KBTBD6, ABCA1, DLG2, TRIM15, UBE2V1, EPO, COP1, MRPS17, MTERF4, CCDC117, PJVK, MMP19, AOPEP, DAPK2, PBLD, DRD3, TGM4, PTMS, APOC3, LLGL2, RAP1GAP, GNB5, RERE, KLHDC10,
THBS4, CRY2, IPO5, TPRKB, STUM, NLRP1, ZNF121, DNAJC7, RBBP8, RAB26, GALK2, HEATR5A, PEX3, DUS3L, RBM12, GPSM3, CTXN2, PPP6R2, SUGT1, ZNF620, FOXO1, ASGR2, GPT2, GPS1, ZNF324B,
AAGAB, RCC1L, WASF2, TAP2, CCDC163, ITM2C, LYSMD3, METTL25, LRFN4, SZT2, ACO1, FGFR1OP2, RP9, PLPP1, CNOT7, DGKD, CADPS, SPATA7, SLC7A11, VAMP7, CBR4, SNRPE, NT5C2, E2F6, NAA16,
ARSA, SLC61A1, CCNC, PRDM8, RPA3, TPM4, GPR137, OXR1, IER5L, PCSK1, TMEM134, POLI, TLN1, FBXO11, HIVEP2, KIF13B, CEP43, RCN1, POLR3G, SLC38A11, DAB1, SNTG1, ZNF7, C1orf105, NRIP1,
PLAAT5, PARP16, ENC1, COMT, ZNF276, NCOR1, RNF111, SH3GLB1, PNMA1, PGRMC2, TBC1D25, KHDC4, C22orf46P, PPP4C, RTKN2, BCL7B, RCAN3, ZRANB2, NCKIPSD, TMEM181, LIMA1, PPP1R37, PDS5A, H2AZ1, IFNAR1,
SYT7, ANKRD42, TCTN1, YTHDF1, GK, CCDC9B, DLG1, CEBPZ, GGA3, FLII, HS6ST1, CCDC12, RELT, CPSF3, NUP153, PGC, DCAF5, ZNF350, SEC23IP, SENP6, PGBD5, PSMD1, BIRC5, ANKRD16, BSDC1,
POLR3A, UBA5, SVOP, DYNC1I2, HMBOX1, TAF3, THOC3, CRTC2, TSPYL1, FMNL1, ANLN, MAP2K3, SDAD1, KANSL2, AVPI1, DXO, PRPF40B, SLC23A2, AGPAT5, MSH4, R3HCC1, NAB1, CEP131, CHMP1A, PDIK1L,
GPN3, NOX5, PPM1B, TP53RK, ST3GAL2, MKNK1, ARPP19, S100A11, STK17A, MAPKAPK5, TMTC3, RPS12, SIK2, ZNF670-ZNF695, UQCC4, SMAGP, EXOC3, AGPAT1, TRIP11, NPHP3, ANKRD24, ACTL6B, CDC20, CSRNP2, HSD17B12,
PHYKPL, ZNF567, BORCS7, ZNF625, CREB1, MED22, GJB1, KCNB1, AGGF1, ALG9, MAPK12, POGK, CCDC57, ACOT8, STXBP3, G3BP2, VAPB, KIAA0753, RPS25, ERF, TMEM86B, APOF, REPS1, ARID5B, ZNF354A,
CD2BP2, U2AF2, MAP3K10, SMIM14, ABR, LMBR1L, DYNLT3
